Organism: Xenopus laevis
Source: Alliance of Genome Resources disease annotations
Evidence codes: IEA electronic annotation

Associated genes (2):
- mthfr.L (methylenetetrahydrofolate reductase (NAD(P)H) L homeolog): implicated via orthology, IEA based on MTHFR (Hsa)
- mthfr.S (methylenetetrahydrofolate reductase (NAD(P)H) S homeolog): implicated via orthology, IEA based on MTHFR (Hsa)

Further genes annotated to more specific terms (28):
- rnpc3.L (RNA binding region (RNP1, RRM) containing 3 L homeolog)
- ghsr.S (growth hormone secretagogue receptor S homeolog)
- cyfip1.S (cytoplasmic FMR1 interacting protein 1 S homeolog)
- cyfip1.L (cytoplasmic FMR1 interacting protein 1 L homeolog)
- lhx3.S (LIM homeobox 3 S homeolog)
- lhx3.L (LIM homeobox 3 L homeolog)
- hid1.L (HID1 domain containing L homeolog)
- robo1.S (roundabout guidance receptor 1 S homeolog)
- lhx4.L (LIM homeobox 4 L homeolog)
- gh1.S (growth hormone 1 S homeolog)
- otx2.L (orthodenticle homeobox 2 L homeolog)
- gli2.S (GLI family zinc finger 2 S homeolog)
- sox3.L (SRY-box 3 L homeolog)
- gh1.L (growth hormone 1 L homeolog)
- lhx4.S (LIM homeobox 4 S homeolog)
- spag17.L (sperm associated antigen 17 L homeolog)
- hid1.S (HID1 domain containing S homeolog)
- pou1f1.L (POU class 1 homeobox 1 L homeolog)
- ghsr.L (growth hormone secretagogue receptor L homeolog)
- sox3.S (SRY-box 3 S homeolog)
- otx2.S (orthodenticle homeobox 2 S homeolog)
- btk.L (Bruton tyrosine kinase L homeolog)
- igfals.L (insulin like growth factor binding protein acid labile subunit L homeolog)
- ghr.L (growth hormone receptor L homeolog)
- dna2.S (DNA replication helicase/nuclease 2 S homeolog)
- ghr.S (growth hormone receptor S homeolog)
- robo1.L (roundabout guidance receptor 1 L homeolog)
- gli2.L (GLI family zinc finger 2 L homeolog)

Disease: hypopituitarism
A pituitary gland disease characterized by the decreased secretion of one or more of the eight hormones normally produced by the pituitary gland.
Identifier: DOID:9406
Synonyms: adenohypophyseal hyposecretion; anterior pituitary hyposecretion syndrome; pituitary hormone deficiency; pituitary hypofunction; pituitary insufficiency
Parent terms: is a pituitary gland disease
Child terms with annotated genes: isolated growth hormone deficiency (13); developmental and epileptic encephalopathy 105 (2); Culler-Jones syndrome (2); holoprosencephaly 9 (2); Schaaf-Yang syndrome (2); combined pituitary hormone deficiency (12)
